# alopecia

Organism: Mus musculus
Source: Mouse Genome Informatics, Mammalian Phenotype annotations of single-gene genotypes

absence of hair due to loss of hair; not in reference to primary genetic hairlessness but may be due to dietary, stress or secondary to immune condition

Genes whose perturbation gives this phenotype (132):
- Pbx4 (pre B cell leukemia homeobox 4): Pbx4<em2Hncs>/Pbx4<em2Hncs> PMID:38230761
- Ctse (cathepsin E): Ctse<tm1Kjy>/Ctse<tm1Kjy> PMID:14769879
- Tnf (tumor necrosis factor): Tnf<tm2Gkl>/Tnf<+> PMID:15366373
- Fhit (fragile histidine triad gene): Fhit<tm1Hbn>/Fhit<+> PMID:16672365
- St14 (suppression of tumorigenicity 14 (colon carcinoma)): St14<tm2Bug>/St14<tm2Bug> PMID:14638864; St14<tm1Bug>/St14<tm1Bug> PMID:14638864
- Dsc1 (desmocollin 1): Dsc1<tm1Dga>/Dsc1<tm1Dga> PMID:11714727
- Terc (telomerase RNA component): Terc<tm1Rdp>/Terc<tm1Rdp> PMID:17360455
- Hells (helicase, lymphoid specific): Hells<tm1Rarc>/Hells<tm1Rarc> PMID:15105378
- Sptbn1 (spectrin beta, non-erythrocytic 1): Sptbn1<tm1Mish>/Sptbn1<+> PMID:20739274
- Diaph1 (diaphanous related formin 1): Diaph1<tm1Asal>/Diaph1<tm1Asal> PMID:17699759
- Rhbdf2 (rhomboid 5 homolog 2): Rhbdf2<cub>/Rhbdf2<cub> PMID:12573256; Rhbdf2<cub>/Rhbdf2<cub> PMID:29116018
- Dsg4 (desmoglein 4): Dsg4<lah-J>/Dsg4<lah-J> PMID:10839719; Dsg4<lah>/Dsg4<lah> PMID:8752833
- ao (apampischo): ao/ao PMID:5800997
- Zdhhc13 (zinc finger, DHHC domain containing 13): Zdhhc13<skc4>/Zdhhc13<skc4> PMID:20548961; Zdhhc13<Gt(AC0492)Wtsi>/Zdhhc13<Gt(AC0492)Wtsi> PMID:20548961; Zdhhc13<Gt(AC0492)Wtsi>/Zdhhc13<Gt(AC0492)Wtsi> PMID:23077216
- Otc (ornithine transcarbamylase): Otc<spf>/Y
- Cers4 (ceramide synthase 4): Cers4<tm1.1Kwi>/Cers4<tm1.1Kwi> PMID:24738593
- ap (alopecia periodica): ap/ap
- Lrrk2 (leucine-rich repeat kinase 2): Lrrk2<tm1Tmd>/Lrrk2<tm1Tmd> PMID:20016100
- Mut1231: Mut1231/Mut1231<+>
- qbal: qbal/qbal
- Btd (biotinidase): Btd<tm1Bwol>/Btd<tm1Bwol> PMID:21051254
- Orai1 (ORAI calcium release-activated calcium modulator 1): Orai1<tm1Rao>/Orai1<tm1Rao> PMID:18591248
- Cnr2 (cannabinoid receptor 2): Cnr2<tm1Dgen>/Cnr2<tm1Dgen>
- Ids (iduronate 2-sulfatase): Ids<tm1Muen>/Y PMID:16505002; Ids<tm1Muen>/Y PMID:17876721; Ids<tm1Dkji>/Y PMID:20652491
- Sharpin (SHANK-associated RH domain interacting protein): Sharpin<cpdm>/Sharpin<cpdm>
- Lef1 (lymphoid enhancer binding factor 1): Lef1<tm1Rug>/Lef1<tm1Rug> PMID:7958926
- Zfp462 (zinc finger protein 462): Zfp462<Tn(pb-Act-RFP)1.090115023-HRAZhu>/Zfp462<+> PMID:27621227
- Rag2 (recombination activating gene 2): Rag2<tm1Avla>/Rag2<tm1Avla> PMID:17476358
- Psmb10 (proteasome (prosome, macropain) subunit, beta type 10): Psmb10<Tub6>/Psmb10<Tub6> PMID:29654304
- Ptch2 (patched 2): Ptch2<tm1Hui>/Ptch2<tm1Hui> PMID:16914743; Ptch2<tm1Hui>/Ptch2<+> PMID:16914743
- Timm23 (translocase of inner mitochondrial membrane 23): Timm23<Gt(W023C08)Wrst>/Timm23<+> PMID:19111522
- Grhl1 (grainyhead like transcription factor 1): Grhl1<tm1Jane>/Grhl1<tm1Jane> PMID:18288204
- Acp2 (acid phosphatase 2, lysosomal): Acp2<nax>/Acp2<nax> PMID:15503243
- Kl (klotho): Kl<kl>/Kl<+> PMID:10615062
- Gata3 (GATA binding protein 3): Gata3<jal>/Gata3<jal>
- Ass1 (argininosuccinate synthetase 1): Ass1<bar>/Ass1<bar> PMID:20724589
- Tmem79 (transmembrane protein 79): Tmem79<ma>/Tmem79<ma>; Tmem79<ma>/Tmem79<ma> PMID:24084074
- Aft (abnormal feet and tail): Aft/Aft<+> PMID:12514744
- Dsg3 (desmoglein 3): Dsg3<bal-Pas>/Dsg3<bal-Pas> PMID:9284099; Dsg3<bal>/Dsg3<bal>; Dsg3<tm1Stan>/Dsg3<tm1Stan> PMID:9166409; 1 more
- Apoe (apolipoprotein E): Apoe<shl>/Apoe<shl> PMID:10087291
- Far2 (fatty acyl CoA reductase 2): Far2<tm2b(KOMP)Wtsi>/Far2<tm2b(KOMP)Wtsi> PMID:30372477
- olt (oligotriche): olt/olt PMID:19002527
- Traf6 (TNF receptor-associated factor 6): Traf6<tm1Jino>/Traf6<tm1Jino> PMID:12060722
- Rgsc1453: Rgsc1453/Rgsc1453
- Ppp2r5a (protein phosphatase 2, regulatory subunit B', alpha): Ppp2r5a<Gt(IST13127C10)Tigm>/Ppp2r5a<Gt(IST13127C10)Tigm> PMID:29190822
- Aifm1 (apoptosis-inducing factor, mitochondrion-associated 1): Aifm1<Hq>/Aifm1<Hq> PMID:18791645; Aifm1<Hq>/Y PMID:18791645
- Kit (Kit proto-oncogene receptor tyrosine kinase): Kit<tm4.1Bsm>/Kit<+> PMID:22652566
- Lrig1 (leucine-rich repeats and immunoglobulin-like domains 1): Lrig1<tm1Ita>/Lrig1<tm1Ita> PMID:12067728
- carc: carc/carc PMID:16972005
- Ndufs4 (NADH:ubiquinone oxidoreductase core subunit S4): Ndufs4<tm1.1Rpa>/Ndufs4<tm1.1Rpa> PMID:22653057
- Ctsl (cathepsin L): Ctsl<fs>/Ctsl<fs>; Ctsl<nkt>/Ctsl<nkt> PMID:10199917; Ctsl<tm1Cptr>/Ctsl<tm1Cptr> PMID:11023992; 6 more
- Sufu (SUFU negative regulator of hedgehog signaling): Sufu<tm1Rto>/Sufu<+> PMID:16459298
- Krt17 (keratin 17): Krt17<tm1Cou>/Krt17<tm1Cou> PMID:12050118
- Scd1 (stearoyl-Coenzyme A desaturase 1): Scd1<ab>/Scd1<ab> PMID:17738154; Scd1<flk>/Scd1<flk> PMID:16040962; Scd1<ab-Xyk>/Scd1<ab-Xyk> PMID:15278437
- Lncpint (long non-protein coding RNA, Trp53 induced transcript): Lncpint<tm1Vlcg>/Lncpint<tm1Vlcg> PMID:25909911
- Mpzl3 (myelin protein zero-like 3): Mpzl3<rc>/Mpzl3<rc> PMID:12514744; Mpzl3<tm1Tacz>/Mpzl3<tm1Tacz> PMID:23715724; Mpzl3<tm1(KOMP)Mbp>/Mpzl3<tm1(KOMP)Mbp> PMID:24531688; 1 more
- Acer1 (alkaline ceramidase 1): Acer1<tm1a(EUCOMM)Wtsi>/Acer1<tm1a(EUCOMM)Wtsi> PMID:27126290; Acer1<tm1(KOMP)Vlcg>/Acer1<tm1(KOMP)Vlcg> PMID:29056331
- Ttc7 (tetratricopeptide repeat domain 7): Ttc7<fsn>/Ttc7<fsn>
- Krt71 (keratin 71): Krt71<rco3>/Krt71<rco3> PMID:14632181
- Aqp2 (aquaporin 2): Aqp2<cph>/Aqp2<cph> PMID:3184310
- Alo2: Alo2/Alo2 PMID:15854131; Alo2/Alo2<+> PMID:15854131
- Scarf1 (scavenger receptor class F, member 1): Scarf1<tm1Tkms>/Scarf1<tm1Tkms> PMID:23892722
- Fa2h (fatty acid 2-hydroxylase): Fa2h<tm1Meck>/Fa2h<tm1Meck> PMID:21628453; Fa2h<m1Btlr>/Fa2h<m1Btlr>
- pfz: pfz/pfz PMID:10700192
- Cd44 (CD44 antigen): Cd44<M1Btlr>/Cd44<M1Btlr>
- Pts (6-pyruvoyl-tetrahydropterin synthase): Pts<tm1Thny>/Pts<tm1Thny> PMID:12734191
- Rassf9 (Ras association (RalGDS/AF-6) domain family (N-terminal) member 9): Rassf9<Tg(PDLIM7*)2Cml>/Rassf9<+> PMID:21445300; Rassf9<Tg(PDLIM7*)2Cml>/Rassf9<Tg(PDLIM7*)2Cml> PMID:21445300
- Alx4 (aristaless-like homeobox 4): Alx4<M1Yzcm>/Alx4<M1Yzcm> PMID:23979902; Alx4<Lst-2J>/Alx4<Lst-2J> PMID:25673119
- Pkp3 (plakophilin 3): Pkp3<tm1.1Fvr>/Pkp3<tm1.1Fvr> PMID:18079750
- Dgat1 (diacylglycerol O-acyltransferase 1): Dgat1<tm1Far>/Dgat1<tm1Far> PMID:19028692
- Nsdhl (NAD(P) dependent steroid dehydrogenase-like): Nsdhl<Bpa-1H>/Nsdhl<+> PMID:4588955; Nsdhl<Bpa-8H>/Nsdhl<+> PMID:14567972; Nsdhl<Bpa-7H>/Nsdhl<+> PMID:14567972; 1 more
- Ebp (EBP cholestenol delta-isomerase): Ebp<Td>/Ebp<+>
- Hr (Hr, lysine demethylase and nuclear receptor corepressor): Hr<bldy>/Hr<bldy>; Hr<rh-bmh>/Hr<rh-bmh> PMID:15010296; Hr<rhsl>/Hr<rhsl> PMID:15955095; 11 more
- Prkn (parkin RBR E3 ubiquitin protein ligase): Prkn<tm1Roo>/Prkn<tm1Roo> PMID:17623040
- Dst (dystonin): Dst<tm1Efu>/Dst<tm1Efu> PMID:7736575
- Porcn (porcupine O-acyltransferase): Porcn<Gt(CSD256)Byg>/Y PMID:22412863
- Gsdma3 (gasdermin A3): Gsdma3<Dfl>/Gsdma3<+> PMID:12164921; Gsdma3<Bsk>/Gsdma3<+>; Gsdma3<Bsk>/Gsdma3<Bsk>; 3 more
- Trp63 (transformation related protein 63): Trp63<tm2Brd>/Trp63<+> PMID:16107615; Trp63<tm3Aam>/Trp63<+> PMID:23775923
- Cdsn (corneodesmosin): Cdsn<tm1Mmat>/Cdsn<tm1Mmat> PMID:18436651
- Segd: Segd/Segd<+>
- Ldlr (low density lipoprotein receptor): Ldlr<tm1Her>/Ldlr<tm1Her> PMID:12937162
- Rxra (retinoid X receptor alpha): Rxra<pke>/Rxra<pke> PMID:16259011
- Rgn (regucalcin): Rgn<tm1Aish>/Y PMID:19733551
- Gk5 (glycerol kinase 5): Gk5<m1Btlr>/Gk5<m1Btlr> PMID:28607088; Gk5<m2Btlr>/Gk5<m2Btlr> PMID:28607088; Gk5<m3Btlr>/Gk5<m3Btlr> PMID:28607088; 2 more
- Rgsc1553: Rgsc1553/Rgsc1553<+>
- Hoxc13 (homeobox C13): Hoxc13<tm1Mrc>/Hoxc13<tm1Mrc> PMID:9420327; Hoxc13<tm2Mrc>/Hoxc13<tm2Mrc> PMID:9420327
- Itgb2 (integrin beta 2): Itgb2<tm1Bay>/Itgb2<tm1Bay> PMID:14634077; Itgb2<tm2Bay>/Itgb2<tm2Bay> PMID:9653089; Itgb2<tm1Bay>/Itgb2<tm1Bay> PMID:12819024
- Cux1 (cut-like homeobox 1): Cux1<tm2Ejn>/Cux1<tm2Ejn> PMID:11839809; Cux1<tm1Rhsc>/Cux1<tm1Rhsc> PMID:11739170
- Muth1: Muth1/Muth1<+>
- Nfkbiz (nuclear factor of kappa light polypeptide gene enhancer in B cells inhibitor, zeta): Nfkbiz<tm1Mamo>/Nfkbiz<tm1Mamo> PMID:15491998; Nfkbiz<tm1Aki>/Nfkbiz<tm1Aki> PMID:18441309
- Slitrk5 (SLIT and NTRK-like family, member 5): Slitrk5<tm2Vlcg>/Slitrk5<tm2Vlcg> PMID:20418887
- calre: calre/calre
- Sgk3 (serum/glucocorticoid regulated kinase 3): Sgk3<fz-ica>/Sgk3<fz-ica> PMID:16026577
- Nsun2 (NOL1/NOP2/Sun domain family member 2): Nsun2<Gt(D014D11)Wrst>/Nsun2<Gt(D014D11)Wrst> PMID:22144916
- Foxp3 (forkhead box P3): Foxp3<m1Btlr>/Y
- Ercc2 (excision repair cross-complementing rodent repair deficiency, complementation group 2): Ercc2<tm1Jhjh>/Ercc2<tm2(ERCC2)Jhjh> PMID:9651581; Ercc2<tm2(ERCC2)Jhjh>/Ercc2<tm2(ERCC2)Jhjh> PMID:9651581
- Rps9 (ribosomal protein S9): Rps9<tm1.1Geno>/Rps9<tm1.1Geno> PMID:35235349
- Plcd1 (phospholipase C, delta 1): Plcd1<tm1Tta>/Plcd1<tm1Tta> PMID:12805213
- Jak1 (Janus kinase 1): Jak1<M1Mhda>/Jak1<+> PMID:23791841
- Efemp2 (epidermal growth factor-containing fibulin-like extracellular matrix protein 2): Efemp2<tm1.1Chu>/Efemp2<tm1.1Chu> PMID:26178373
- Vdr (vitamin D (1,25-dihydroxyvitamin D3) receptor): Vdr<tm1Ska>/Vdr<tm1Ska> PMID:11171393; Vdr<tm1Mbd>/Vdr<tm1Mbd> PMID:9275211; Vdr<tm1Ska>/Vdr<tm1Ska> PMID:15639181; 4 more
- Shh (sonic hedgehog signaling molecule): Shh<tm1Amc>/Shh<tm1Amc> PMID:9768360
- Sox18 (SRY (sex determining region Y)-box 18): Sox18<Ra>/Sox18<Ra>
- Ksr1 (kinase suppressor of ras 1): Ksr1<tm1Kole>/Ksr1<tm1Kole> PMID:12874031
- Gt(ROSA)26Sor (gene trap ROSA 26, Philippe Soriano): Gt(ROSA)26Sor<tm1.1(DUX4*)Plj>/Gt(ROSA)26Sor<+> PMID:29415061; Gt(ROSA)26Sor<tm1.1(DUX4*)Plj>/Gt(ROSA)26Sor<tm1.1(DUX4*)Plj> PMID:29415061
- Recql4 (RecQ protein-like 4): Recql4<tm1Abe>/Recql4<tm1Abe> PMID:12915449
- Lmna (lamin A): Lmna<Dhe>/Lmna<Dhe> PMID:20376364
- Sox21 (SRY (sex determining region Y)-box 21): Sox21<tm1.1Ysa>/Sox21<tm1.1Ysa> PMID:19470461
- Mut1446: Mut1446/Mut1446<+>
- Relb (Relb proto-oncogene, NFKB subunit): Relb<tm1Brv>/Relb<tm1Brv> PMID:10940923
- Barx2 (BarH-like homeobox 2): Barx2<tm1Rsd>/Barx2<tm1Rsd> PMID:22076929
- alp (alopecia, recessive): alp/alp PMID:22896273
- Zfp36 (zinc finger protein 36): Zfp36<tm1Pjb>/Zfp36<tm1Pjb> PMID:8630730
- Cchcr1 (coiled-coil alpha-helical rod protein 1): Cchcr1<em1Aoka>/Cchcr1<em1Aoka> PMID:32580135; Cchcr1<em1Aoka>/Cchcr1<+> PMID:32580135
- Ahr (aryl-hydrocarbon receptor): Ahr<tm1Gonz>/Ahr<tm1Gonz> PMID:9396142
- Scg5 (secretogranin V): Scg5<tm1Led>/Scg5<tm1Led> PMID:12021197
- Itgb6 (integrin beta 6): Itgb6<tm1Des>/Itgb6<tm1Des> PMID:8666675
- Twist2 (twist basic helix-loop-helix transcription factor 2): Twist2<tm1(cre)Dor>/Twist2<tm1(cre)Dor> PMID:20691403
- Msx2 (msh homeobox 2): Msx2<tm1Rilm>/Msx2<tm1Rilm> PMID:10742104; Msx2<tm1.1Yvla>/Msx2<tm1.1Yvla> PMID:18442049; Msx2<m1Btlr>/Msx2<m1Btlr>
- Vldlr (very low density lipoprotein receptor): Vldlr<rnv4>/Vldlr<rnv4>
- Slc30a4 (solute carrier family 30 (zinc transporter), member 4): Slc30a4<lm>/Slc30a4<lm> PMID:619449
- Tmprss6 (transmembrane serine protease 6): Tmprss6<msk>/Tmprss6<msk> PMID:18451267; Tmprss6<tm1Otin>/Tmprss6<tm1Otin> PMID:18523150; Tmprss6<m2Btlr>/Tmprss6<m2Btlr>; 3 more
- Zmpste24 (zinc metallopeptidase, STE24): Zmpste24<tm1Sgy>/Zmpste24<tm1Sgy> PMID:12235369; Zmpste24<tm1Sgy>/Zmpste24<+> PMID:12235369; Zmpste24<tm1Otin>/Zmpste24<tm1Otin> PMID:20805469
- Al: Al/Al; Al/Al<+>
- ba (bare): ba/ba
- sgl (scraggly): sgl/sgl PMID:10441736
- Alo1: Alo1/Alo1<+> PMID:15854131; Alo1/Alo1 PMID:15854131
- Egfr (epidermal growth factor receptor): Egfr<tm2(EGFR)Wag>/Egfr<tm2(EGFR)Wag> PMID:12925580; Egfr<wa2>/Egfr<Wa5> PMID:15366372
- Polg (polymerase (DNA directed), gamma): Polg<tm1.1Lrsn>/Polg<tm1.1Lrsn> PMID:15164064
- Tal1 (T cell acute lymphocytic leukemia 1): Tal1<Hpt>/Tal1<+> PMID:1836514
- Aars1 (alanyl-tRNA synthetase 1): Aars1<sti>/Aars1<tm1Slac> PMID:25422440; Aars1<sti>/Aars1<tm1.1Slac> PMID:25422440
- Ctnnb1 (catenin beta 1): Ctnnb1<tm1(Nfkbia)Rsu>/Ctnnb1<+> PMID:11585809

Identifier: MP:0000414
Synonyms: baldness; hair loss; loss of hair
Parent terms: is a abnormal hair growth
